Organism: Homo sapiens
Source: Human Phenotype Ontology gene annotations

Genes with this phenotype in their diseases (1):
- BCKDK (branched chain keto acid dehydrogenase kinase): branched-chain keto acid dehydrogenase kinase deficiency (OMIM:614923, 26/27)

Phenotype: Hypovalinemia
The concentration of valine in the blood circulation is below the lower limit of normal.
Identifier: HP:0500132
Synonyms: Decreased valine concentration; Decreased valine level; Decreased valine level in blood; Low blood valine concentration; Reduced valine concentration; Reduced valine level
Parent terms: is a Abnormal circulating valine concentration
